# DDR2 (discoidin domain receptor tyrosine kinase 2)

Organism: Homo sapiens
Source: KEA3, mentha library
Content: binding partners from mentha

Interacting proteins (13):
- HSP90AA1 (heat shock protein 90 alpha family class A member 1)
- CHORDC1 (cysteine and histidine rich domain containing 1)
- NTRK1 (neurotrophic receptor tyrosine kinase 1)
- CDH2 (cadherin 2)
- COL11A2 (collagen type XI alpha 2 chain)
- SRC (SRC proto-oncogene, non-receptor tyrosine kinase)
- SHC1 (SHC adaptor protein 1)
- GOLT1B (golgi transport 1B)
- CDH1 (cadherin 1)
- ELAVL1 (ELAV like RNA binding protein 1)
- CDC37 (cell division cycle 37, HSP90 cochaperone)
- CBLB (Cbl proto-oncogene B)
- HSP90AB1 (heat shock protein 90 alpha family class B member 1)
